Organism: Homo sapiens
Source: Enrichr library lncHUB lncRNA Co-Expression
Set type: genes whose expression correlates most with the named gene across public RNA-seq samples
Resource: https://amp.pharm.mssm.edu/lnchub/

Genes (100):
- NPEPL1 (aminopeptidase like 1)
- PLEKHH2 (pleckstrin homology, MyTH4 and FERM domain containing H2)
- ECHDC2 (enoyl-CoA hydratase domain containing 2)
- CCDC198 (coiled-coil domain containing 198)
- WDR91 (WD repeat domain 91)
- STX16-NPEPL1 (STX16-NPEPL1 readthrough (NMD candidate))
- GIGYF1 (GRB10 interacting GYF protein 1)
- MAPK15 (mitogen-activated protein kinase 15)
- C1QL4 (complement C1q like 4)
- EPS8L2 (EPS8 signaling adaptor L2)
- NOL3 (nucleolar protein 3)
- CDK5RAP3 (CDK5 regulatory subunit associated protein 3)
- ENKD1 (enkurin domain containing 1)
- MRI1 (methylthioribose-1-phosphate isomerase 1)
- CD151 (CD151 molecule (Raph blood group))
- PAX2 (paired box 2)
- SPSB3 (splA/ryanodine receptor domain and SOCS box containing 3)
- NOXA1 (NADPH oxidase activator 1)
- HSF4 (heat shock transcription factor 4)
- TBC1D3C (TBC1 domain family member 3C)
- HNF1B (HNF1 homeobox B)
- TBC1D3G (TBC1 domain family member 3G)
- STPG3 (sperm-tail PG-rich repeat containing 3)
- KIFC2 (kinesin family member C2)
- WDR90 (WD repeat domain 90)
- TBC1D3 (TBC1 domain family member 3)
- IDUA (alpha-L-iduronidase)
- TTLL3 (tubulin tyrosine ligase like 3)
- CDK10 (cyclin dependent kinase 10)
- MAN2C1 (mannosidase alpha class 2C member 1)
- PILRB (paired immunoglobin like type 2 receptor beta)
- EME2 (essential meiotic structure-specific endonuclease subunit 2)
- PHKG2 (phosphorylase kinase catalytic subunit gamma 2)
- ZNF83 (zinc finger protein 83)
- CSAD (cysteine sulfinic acid decarboxylase)
- MSH5-SAPCD1 (MSH5-SAPCD1 readthrough (NMD candidate))
- CDK3 (cyclin dependent kinase 3)
- GNRH1 (gonadotropin releasing hormone 1)
- TBC1D3I (TBC1 domain family member 3I)
- PIDD1 (p53-induced death domain protein 1)
- TMEM234 (transmembrane protein 234)
- INO80E (INO80 complex subunit E)
- LUC7L (LUC7 like)
- LPIN3 (lipin 3)
- LMNTD2 (lamin tail domain containing 2)
- RHOT2 (ras homolog family member T2)
- PCED1A (PC-esterase domain containing 1A)
- RNF207 (ring finger protein 207)
- ISL2 (ISL LIM homeobox 2)
- STK36 (serine/threonine kinase 36)
- SH2B1 (SH2B adaptor protein 1)
- D2HGDH (D-2-hydroxyglutarate dehydrogenase)
- RHEX (regulator of hemoglobinization and erythroid cell expansion)
- LRRC56 (leucine rich repeat containing 56)
- TBC1D3K (TBC1 domain family member 3K)
- PJVK (pejvakin)
- ZNF692 (zinc finger protein 692)
- GOLGA6L9 (golgin A6 family like 9)
- ANKZF1 (ankyrin repeat and zinc finger peptidyl tRNA hydrolase 1)
- HCFC1R1 (host cell factor C1 regulator 1)
- LRRC75B (leucine rich repeat containing 75B)
- HYI (hydroxypyruvate isomerase (putative))
- NHERF4 (NHERF family PDZ scaffold protein 4)
- BHLHE23 (basic helix-loop-helix family member e23)
- CHKB (choline kinase beta)
- INTS3 (integrator complex subunit 3)
- HES7 (hes family bHLH transcription factor 7)
- ACADVL (acyl-CoA dehydrogenase very long chain)
- CCDC191 (coiled-coil domain containing 191)
- KIF12 (kinesin family member 12)
- CHKB-CPT1B (CHKB-CPT1B readthrough (NMD candidate))
- TBC1D3L (TBC1 domain family member 3L)
- SLC2A4RG (SLC2A4 regulator)
- RSRP1 (arginine and serine rich protein 1)
- TBC1D3F (TBC1 domain family member 3F)
- NEIL1 (nei like DNA glycosylase 1)
- ZNF337 (zinc finger protein 337)
- TBC1D3E (TBC1 domain family member 3E)
- CCNL2 (cyclin L2)
- HEXD (hexosaminidase D)
- NME3 (NME/NM23 nucleoside diphosphate kinase 3)
- DOC2A (double C2 domain alpha)
- POLM (DNA polymerase mu)
- TBC1D3D (TBC1 domain family member 3D)
- SAPCD1 (suppressor APC domain containing 1)
- GOLGA6L4 (golgin A6 family like 4)
- ANKS3 (ankyrin repeat and sterile alpha motif domain containing 3)
- FAM193B (family with sequence similarity 193 member B)
- EXD3 (exonuclease 3'-5' domain containing 3)
- RASSF7 (Ras association domain family member 7)
- CCDC24 (coiled-coil domain containing 24)
- TBC1D3H (TBC1 domain family member 3H)
- CLK2 (CDC like kinase 2)
- CCDC57 (coiled-coil domain containing 57)
- PGGHG (protein-glucosylgalactosylhydroxylysine glucosidase)
- PIGQ (phosphatidylinositol glycan anchor biosynthesis class Q)
- CENATAC (centrosomal AT-AC splicing factor)
- AGBL2 (AGBL carboxypeptidase 2)
- PCSK4 (proprotein convertase subtilisin/kexin type 4)
- COL2A1 (collagen type II alpha 1 chain)

Gene set: LMNTD2-AS1
